Organism: Homo sapiens
Source: Enrichr library lncHUB lncRNA Co-Expression
Set type: genes whose expression correlates most with the named gene across public RNA-seq samples
Resource: https://amp.pharm.mssm.edu/lnchub/

Genes (100):
NR2C2AP DYNC2I2 EEF2KMT PPIB VGLL4 WFDC2 RPL36 TFAP2B ATRIP CLN3 GGCT MORN3 TFF3 FOXB1 EFHD1 FIGLA CAPS IFT122 NME3 KCNK15 CLBA1 SMIM22 NHP2 NDUFA11 HCAR1
ZNF20 HSFX4 SERHL2 WFDC6 VMAC SLC25A41 ATG7 BST2 C2orf15 FBXW9 CRACR2B LYZL2 TMEM252 DEPTOR CLPSL1 LYG2 ANAPC15 LRTOMT ELAPOR1 CRIP1 MKS1 SAYSD1 KIF9 UQCC3 TEDC1
SOD3 CEP131 RPS21 RBM38 DOK7 SF3B5 RXFP4 LINC01556 HID1 SNRNP25 DTNB NOS1 EYA2 DEGS2 MAPK15 SAC3D1 ZNF689 LBHD1 LRRC73 C11orf98 IQCC TMEM18 COPS9 LRRC45 AQP5
ARSH RBM10 CIB3 SLC35D4 HSFX3 OR13C3 CA8 ZNHIT2 CITED4 ATP5MJ CRIP2 RMND5B CLPSL2 DNALI1 NXNL2 RFXANK KLHDC9 UCP2 RIPPLY1 TMEM210 TMSB10 SPINK8 OVOL2 SNX22 MRPS26

Gene set: LINC01875
